Organism: Mus musculus
Source: Gene Ontology annotations
Aspect: molecular function
Evidence codes: IBA biological aspect of ancestor; IEA electronic annotation; IMP mutant phenotype; ISO sequence orthology; ISS sequence or structural similarity

Genes annotated directly (1):
- Ttl: enables, IMP PMID:15899979; IEA; ISS; IBA; 1 more

GO term: tubulin-tyrosine ligase activity
Catalysis of the reaction: ATP + detyrosinated alpha-tubulin + L-tyrosine = alpha-tubulin + ADP + phosphate.
Identifier: GO:0004835
Synonyms: tubulinyl-tyrosine ligase activity
Parent terms: is a acid-amino acid ligase activity; is a catalytic activity, acting on a protein
